Organism: Homo sapiens
Source: Harmonizome dataset WikiPathways Pathways 2024
Set type: pathway
Association: protein-pathway associations from curated pathways
Measurement: association by literature curation

Genes (21):
- ZP1 (zona pellucida glycoprotein 1)
- KIF1C (kinesin family member 1C)
- PTPMT1 (protein tyrosine phosphatase mitochondrial 1)
- RHBDD2 (rhomboid domain containing 2)
- G3BP1 (G3BP stress granule assembly factor 1)
- STYXL1 (serine/threonine/tyrosine interacting like 1)
- LMNA (lamin A/C)
- ZP2 (zona pellucida glycoprotein 2)
- SFN (stratifin)
- TMEM120B (transmembrane protein 120B)
- SSC4D (scavenger receptor cysteine rich family member with 4 domains)
- SRRM3 (serine/arginine repetitive matrix 3)
- ZP3 (zona pellucida glycoprotein 3)
- YWHAG (tyrosine 3-monooxygenase/tryptophan 5-monooxygenase activation protein gamma)
- DAPK2 (death associated protein kinase 2)
- TMEM120A (transmembrane protein 120A)
- MDH2 (malate dehydrogenase 2)
- HSPB1 (heat shock protein family B (small) member 1)
- EPB41L3 (erythrocyte membrane protein band 4.1 like 3)
- RAF1 (Raf-1 proto-oncogene, serine/threonine kinase)
- POR (cytochrome p450 oxidoreductase)

Gene set: 7q11 23 distal copy number variation
Link: https://www.wikipathways.org/pathways/WP5401.html
